UHRF1BP1
Homo sapiens, miEAA, NPInter mature

microRNAs (13):
- hsa-miR-135b-3p
- hsa-miR-652-3p
- hsa-miR-770-5p
- hsa-miR-1321
- hsa-miR-510-5p
- hsa-miR-4280
- hsa-miR-3065-3p
- hsa-miR-377-3p
- hsa-miR-1205
- hsa-miR-3119
- hsa-miR-135a-5p
- hsa-miR-378a-3p
- hsa-miR-122-3p
